GO term: cell surface
Species: Sus scrofa
Database: Gene Ontology annotations
Description: The external part of the cell wall and/or plasma membrane.
Identifier: GO:0009986
Synonyms: cell associated; cell bound
Parent terms: is a cellular anatomical structure
Child terms with annotated genes: external side of plasma membrane (283)
Aspect: cellular component
Evidence codes: IBA biological aspect of ancestor; IDA direct assay; IEA electronic annotation; ISS sequence or structural similarity

Genes annotated directly (15):
- ITGB6 (integrin subunit beta 6): is active in, IBA; IEA
- HCST (hematopoietic cell signal transducer): located in, ISS
- GPR37 (G protein-coupled receptor 37): is active in, IEA | located in, IEA
- CXCR3 (C-X-C motif chemokine receptor 3): is active in, IEA | located in, IEA
- LDLR (low density lipoprotein receptor): located in, ISS
- GREM1 (gremlin 1, DAN family BMP antagonist): colocalizes with, IEA
- PKD2L1 (polycystin 2 like 1, transient receptor potential cation channel): colocalizes with, IEA
- ITGB1 (integrin subunit beta 1): is active in, IBA | located in, IEA; ISS
- BSN (bassoon presynaptic cytomatrix protein): part of, IEA
- APOA4 (apolipoprotein A4): colocalizes with, IEA
- ABCC2 (ATP binding cassette subfamily C member 2): is active in, IEA | located in, IEA
- PLA2G1B (phospholipase A2 group IB): located in, IDA PMID:1918029; IEA
- GHSR (growth hormone secretagogue receptor): located in, IDA PMID:8688086; IEA; ISS
- APP (amyloid beta precursor protein): is active in, IBA | located in, IEA; ISS
- HTR3B (5-hydroxytryptamine receptor 3B): part of, IEA

Genes annotated directly: is active in, IEA (17):
EFNB1 CHRD SERPINB5 RS1 MYH9 MYD88 ADAM7 TMIGD1 TREM1 MDGA1 KCNJ1 IL23R IRAK1 TIRAP SLC1A1 IRAK4 GABRB3

Genes annotated directly: located in, IEA (259):
AAMP, ACE2, ACKR3, ACVR1B, ACVR2A, ADA, ADAM10, ADAM15, ADAM17, ADAM8, ADAMTS15, ADAMTS7, ADGRA2, ADGRF5, ADGRG6, ADGRV1, ADIPOQ, ADTRP, AGER, AIMP1, ANGPTL3, ANXA1, ANXA4, ANXA9, APMAP,
APOH, AQP11, ART1, AXL, BACE1, BCAM, BGN, BMP10, BMP2, BSPH1, C1R, C2, C4A, CA4, CAPN5, CCR6, CCR9, CD14, CD1D, CD2, CD200R1, CD200R1L, CD22, CD226, CD24,
CD28, CD34, CD40, CD44, CD46, CD47, CD63, CD69, CD93, CD99L2, CDH17, CDH2, CFTR, CHRNA1, CLEC17A, CLEC1B, CLIC4, CLU, CNTN2, CORIN, CSF1R, CX3CR1, CXCR4, CYP2W1, DCBLD2,
DSCAML1, DUOX1, EGFR, ELANE, EMP2, ENPP3, EPHA2, EPHB6, EPO, EPPIN, ERP29, ERP44, F1S342, F2R, F3, FAP, FAS, FASLG, FCER1A, FCER1G, FGF10, FGF22, FGFBP1, FGFR2, FGG,
FOLH1B, FSHR, FURIN, FUT4, FZD1, FZD10, FZD3, FZD6, FZD9, GHRHR, GPRC5B, GRIN2A, HBEGF, HHIP, HJV, HRG, HSPA5, HSPD1, HYAL2, HYAL4, IGF2R, IGHM, IL12A, IL12B, IL17RB,
IL2RB, IL2RG, INTU, IQGAP2, ITGA6, ITGB3, KCNA1, KCNE1, KCNE2, KCNH2, KCNH5, KCNQ3, KDR, KRT4, L1CAM, LAMP1, LAMP3, LBP, LIPG, LMAN2, LOC100158069, LOC100513868, LOC100517145, LOC100736569, LOC102165761,
LPAR1, LPAR2, LRFN1, LRFN4, LRP4, LRP6, LRRC32, LRRC8A, MASP1, MASP2, ME3, MELTF, MIF, MPL, MRC1, MS4A1, NCAM1, NLGN1, NOTCH1, NOTCH4, NRXN1, NTRK1, OSCAR, PCSK9, PDGFB,
PDGFC, PDGFRA, PDGFRB, PEBP1, PHB1, PKD1, PLA2R1, PLAT, PLAUR, PLVAP, PLXNB3, PRLR, PRNP, PROM1, PROM2, PTPRC, PTPRJ, PTPRT, PXDN, RALA, RAMP1, RC3H2, ROBO1, ROS1, RSPO2,
RTN4R, RTN4RL2, SCUBE1, SCUBE3, SELL, SFRP1, SFRP4, SHH, SLA-DMA, SLAMF1, SLAMF9, SLC1A3, SLC26A9, SLC32A1, SLC4A4, SLC6A3, SLITRK3, SLITRK6, SPARC, SPN, SRPX2, STX4, TEK, TF, TFRC,
TGFA, TGFBR2, THBD, THBS1, THY1, TJP1, TJP2, TLR2, TLR4, TMEM102, TMPRSS11F, TNF, TNFRSF11A, TNFRSF12A, TNFRSF1A, TNN, TNR, TREML1, TRPC4, TSPAN15, TSPAN33, TSPEAR, TYRO3, UPK1A, VAMP4,
VAMP5, VASN, VCAM1, WNT1, WNT3A, WNT5A, WNT5B, WNT6, WNT7A

Genes annotated directly: is active in, IBA (73):
CEACAM20, EGFL7, GPC4, I3LI30, TNFSF18, SIGIRR, UMODL1, NEO1, VWDE, HAVCR1, ITGA11, KLRD1, LOC100511343, IL1RAPL2, GPC1, IGSF5, LOC100519314, LOC100517427, LOC100512285, GPC6, ZPLD1, ITGAD, OTOA, OIT3, CFC1,
F1SG25, ISLR2, LOC100523789, MSLN, ITGAE, LRFN5, ITGB7, KLRB1, EGFL8, IL1R1, AMBP, CLSTN3, K7GS84, WIF1, IL1RAPL1, ITGBL1, IL33R, GP2, A0A287BEC3, IL36R, SDC4, STRC, ITGB4, SDC3, SDC2,
NCR2, TREML2, LY49, GPC2, BST2, ANTXRL, IL18R1, TECTB, GPC5, CST8, ENG, FLT3LG, IL18RAP, LAG3, A0A4X1T5V1, ITGA10, ITGA7, GPC3, IL1R2, LOC106507518, SLC6A1, DCC, LOC100519473

Genes annotated directly: is active in, IBA | located in, IEA (44):
CD74, ITGA2B, JAM2, ITGAV, ITGB5, UMOD, LOC100624226, MXRA8, LY6D, SCARB1, SULF1, PDIA3, RTP1, ITGA8, SMIM1, DCSTAMP, HAVCR2, SDC1, RAMP2, LOC100737977, ITGAL, TMX3, ITGA5, NLGN3, CLSTN2,
NGFR, NRROS, LRFN2, ITGA1, LRFN3, ITGA3, GLDN, PDIA4, RAMP3, RTP2, TIGIT, FAM234A, CLEC7A, I3LUB6, PCSK6, ITGA2, ENPP1, ITGB2, SULF2

Genes annotated directly: located in, IEA; ISS (6):
TGFBR1, C1QA, VEGFA, CD40LG, KLRK1, C3

Genes annotated directly: located in, ISS; IEA (10):
- ATP5IF1 (ATP synthase inhibitory factor subunit 1)
- CALR (calreticulin)
- CFB (complement factor B)
- CLEC5A (C-type lectin domain containing 5A)
- DPP4 (dipeptidyl peptidase 4)
- FCN1 (ficolin (collagen/fibrinogen domain containing) 1)
- FCN2 (ficolin 2)
- MBL2 (mannose binding lectin 2)
- TGFB1 (transforming growth factor beta 1)
- TYROBP (transmembrane immune signaling adaptor TYROBP)

Further genes annotated to more specific terms (206):
A0A286ZLI7, A0A286ZUU1, A0A287A4N3, A0A287A642, A0A287AE08, A0A287AJR1, A0A287AJS7, A0A287B199, A0A287B6K9, A0A287BNZ6, A0A4X1THN6, A0A5G2QDW5, A0A5G2QJW8, A0A5G2QMF6, A0A5G2QVF6, A0A8W4FK06, A0A8W4FP70, A0A8W4FPD2, ABCA1, ABCG1, ACE, ACKR2, ADAM20, ADAM21, ADAM29,
ADAM30, ADGRA3, ALCAM, AMOT, ANXA5, ASGR2, ASTN1, ATP1B2, ATP6AP2, AZGP1, BDKRB2, BTN1A1, BTNL2, BTNL9, CCR1, CCR2, CCR4, CCR5, CCR8, CCRL2, CD1.1, CD163, CD19, CD1B, CD1E,
CD244, CD248, CD274, CD276, CD3D, CD3E, CD3G, CD4, CD48, CD5, CD58, CD79A, CD79B, CD83, CD84, CD86, CD8A, CDC25C, CDH13, CHRNA4, CHRNA7, CLCN3, CLEC12B, CLEC14A, CLEC4F,
CLPTM1, CNTFR, CRLF1, CSF2RB, CSF3R, CTLA4, CTSK, CXCL12, CXCR5, CXCR6, DNAI2, ECE1, EFNA5, ENOX2, ENPEP, ENTPD1, EPOR, ERMAP, F1RJL7, F1S4A3, F2, FCGR3A, FCRL5, FCRL6, FCRLA,
FCRLB, FLOT1, GFRA1, GFRA2, GHR, GLRA1, GPIHBP1, GPR25, GSR, HEPACAM, HFE, HHLA2, I3L6Z4, ICAM1, ICOS, ICOSLG, IL11RA, IL12RB2, IL13, IL13RA1, IL13RA2, IL21R, IL2RA, IL31RA, IL4R,
IL5RA, IL6R, IL6ST, IL7R, IL9R, K7GLG1, K7GLN3, LEPR, LIFR, LOC100124654, LOC100152824, LOC100156074, LOC100512174, LOC100515345, LOC100521998, LOC100525572, LOC100620339, LOC100625807, LOC100625897, LOC100626428, LOC100627089, LOC100627648, LOC102161780, LOC106508817, LOC110256875,
LOC110258345, LOC110258535, LOC110258710, LOC110260307, LOC110260316, LOC110260994, LRP2, LRRC24, LY6G5B, LY6G5C, LY6G6C, LY9, MILR1, MS4A2, NEU3, NT5E, OSMR, P2RX7, P4HB, PDCD1, PECAM1, PLET1, PRND, ROBO4, S1PR1,
SCNN1A, SCNN1B, SCNN1G, SELE, SELP, SEMA7A, SERPINA5, SLAMF6, SLAMF7, SLAMF8, SLC22A11, SLC2A4, SLC4A3, SPA17, ST14, TAS2R16, TCN2, TFR2, TGFBR3, TLR8, TMC1, TMIGD2, TNFRSF13B, TNFRSF13C, TNFRSF18,
TNFRSF4, TNFRSF9, TRPM8, ULBP1, VSTM5, VTCN1
